Gene list: gtpase activity
Species: Homo sapiens
Database: Harmonizome dataset GO Molecular Function Annotations 2015
Description: Catalysis of the reaction: GTP + H2O = GDP + phosphate. (Gene Ontology, GO_0003924)
Link: http://amigo.geneontology.org/amigo/term/GO:0003924
Set type: molecular function

Genes (238):
ADSS1, AGAP3, ARF1, ARF3, ARF4, ARF5, ARF6, ARFRP1, ARHGAP5, ARHGDIB, ARL1, ARL2, ARL3, ARL4C, ARL4D, ARL8A, ARL8B, ATL1, ATL2, ATL3, CDC42, DDX3X, DIRAS1, DIRAS3, DNAJC27,
DNM1, DNM1L, DNM2, DNM3, EEF1A1, EEF1A2, EEF2, EEFSEC, EFL1, EFTUD2, EIF2S3, EIF5, EIF5B, GBP1, GBP2, GBP3, GBP4, GBP5, GBP6, GBP7, GEM, GFM1, GFM2, GIMAP7, GNA11,
GNA12, GNA13, GNA14, GNA15, GNAI1, GNAI2, GNAI3, GNAL, GNAO1, GNAQ, GNAS, GNAT1, GNAT2, GNAT3, GNAZ, GNB1, GNB2, GNB3, GNB5, GNG10, GNG11, GNG3, GNG5, GNG8, GNGT1,
GNGT2, GNL1, GNL2, GNL3, GNL3L, GPN1, GSPT1, GSPT2, GTPBP1, GTPBP10, GTPBP2, GTPBP3, GTPBP4, GUF1, HBS1L, IFT22, IFT27, LRRK2, LSG1, MFN1, MFN2, MRAS, MTG1, MTG2, MTIF2,
MX1, MX2, NKIRAS1, NKIRAS2, NOA1, NUDT1, OPA1, RAB10, RAB11A, RAB11B, RAB12, RAB13, RAB14, RAB15, RAB17, RAB18, RAB19, RAB1A, RAB1B, RAB20, RAB21, RAB22A, RAB23, RAB24, RAB25,
RAB26, RAB27A, RAB27B, RAB28, RAB29, RAB2A, RAB2B, RAB30, RAB31, RAB32, RAB33A, RAB33B, RAB34, RAB35, RAB36, RAB37, RAB38, RAB39A, RAB39B, RAB3A, RAB3B, RAB3C, RAB3D, RAB40A, RAB40AL,
RAB40B, RAB40C, RAB41, RAB42, RAB43, RAB4A, RAB4B, RAB5A, RAB5B, RAB5C, RAB6A, RAB6B, RAB6C, RAB7A, RAB8A, RAB8B, RAB9A, RAB9B, RABL2A, RABL2B, RABL3, RAC1, RAC2, RAC3, RALA,
RALB, RAN, RAP1A, RAP1B, RAP1GAP, RAP2A, RASD1, RASD2, RASEF, RASL10A, REM2, RERG, RHEB, RHOA, RHOB, RHOD, RHOF, RHOG, RHOJ, RHOQ, RHOT1, RHOT2, RHOU, RIT2, RND1,
RND2, RND3, RNF112, RRAD, RRAGA, RRAGB, RRAGC, RRAGD, RRAS, RRAS2, SAR1B, SEPTIN4, SEPTIN5, SEPTIN9, SRP54, SRPRA, TBCC, TRIM23, TUBA1A, TUBA1B, TUBA1C, TUBA3E, TUBA4A, TUBAL3, TUBB,
TUBB1, TUBB2A, TUBB2B, TUBB3, TUBB4A, TUBB4B, TUBB6, TUBB8, TUBD1, TUBE1, TUBG1, TUBG2, TUFM
